TG(18:1(11Z)/o-18:0/20:4(8Z,11Z,14Z,17Z))
Homo sapiens, Harmonizome dataset HMDB Metabolites of Enzymes

Link: http://www.hmdb.ca/metabolites/HMDB49697
Set type: metabolite
Association: protein-metabolite associations by manual literature curation
Measurement: association by literature curation

Genes (34):
APOA1, APOA4, APOA5, APOB, APOC3, APOE, CD36, CEL, CES1, CETP, CPT1A, CPT1B, CPT2, DGAT1, DGAT2, LIPA, LIPC, LIPE, LIPF, LIPG, LPL, MGLL, MOGAT1, MOGAT2, MOGAT3,
MTTP, P4HB, PLB1, PNLIP, PNLIPRP1, PNLIPRP2, PNPLA3, PNPLA4, SLC27A1
